Organism: Homo sapiens
Source: CellMarker 2.0
Tissue: Liver
Condition: Liver Cancer

Marker genes (1):
- PDCD1 (programmed cell death 1): reported as PD-1; experiment (PMID 32541867)

Cell type: CD8 T cell, Liver, Liver Cancer
Papers: Reconstruction of cell spatial organization from single-cell RNA sequencing data based on ligand-receptor mediated self-assembly. Cell research 2020 (PMID 32541867)
